Pathway: 5-arachidonylglycerol_biosynthesis
Species: Homo sapiens
Database: PANTHER Pathway, Enrichment Map gene sets
Identifier: P05726

Genes (7):
DAGLA, LIPH, LPL, PLA1A, PLCB1, PLCB2, PLCB3
